Organism: Rattus norvegicus
Source: Rat Genome Database disease ontology annotations
Evidence codes: ISO sequence orthology

Genes annotated directly (1):
- Fhl1 (four and a half LIM domains 1): ISO from OMIM; ISO from ClinVar PMID:25741868

Disease: Uruguay faciocardiomusculoskeletal syndrome
A syndrome characterized by distinctive facial appearance, muscular hypertrophy, and cardiac ventricular hypertrophy that has material basis in hemizygous mutation in the FHL1 gene on chromosome Xq26.3.
Identifier: DOID:0112148
Synonyms: faciocardiomusculoskeletal syndrome, Uruguay type; FCMSU
Parent terms: is a cardiomyopathy; is a muscular disease; is a syndrome; is a Facies; is a Multiple Abnormalities
